# UBXN11

Organism: Homo sapiens
Source: miEAA, miRTarBase mature

microRNAs (12):
- hsa-miR-513a-5p
- hsa-miR-4667-3p
- hsa-miR-27a-3p
- hsa-miR-217-5p
- hsa-miR-4685-3p
- hsa-miR-1470
- hsa-miR-4287
- hsa-miR-5088-3p
- hsa-miR-27b-3p
- hsa-miR-324-5p
- hsa-miR-4286
- hsa-miR-6807-3p
